Set: disabilities
Species: Homo sapiens
Database: Harmonizome dataset GeneRIF Biological Term Annotations
Set type: biological term
Association: gene-biological term associations from literature-supported statements describing functions of genes
Measurement: association by literature curation

Genes (18):
KCNK9, FMR1, MAOA, DNAAF4, LINC00299, CDH8, GABBR1, DRD1, MBD5, MTOR, COMT, PGAP3, NF1, PTHLH, NICOL1, KIAA0319, SLC6A4, KCNJ6
